Organism: Homo sapiens
Source: Alliance of Genome Resources disease annotations
Evidence codes: IEA electronic annotation

Associated genes (1):
- G6PD (glucose-6-phosphate dehydrogenase): implicated via orthology, IEA based on G6pdx (Mmu)

Disease: favism
A glucosephosphate dehydrogenase deficiency characterized by a hemolytic reaction to consumption of broad beans.
Identifier: DOID:13628
Synonyms: Favisms; nonspherocytic hemolytic anemia due to G6PD deficiency
Parent terms: is a X-linked monogenic disease; is a congenital nonspherocytic hemolytic anemia; is a glucosephosphate dehydrogenase deficiency; is a Plant Poisoning; is a Foodborne Diseases
